# Abnormal lung lobation

Organism: Homo sapiens
Source: DisGeNET, all sources
Class: Congenital Abnormality

Score 0.1 to 0.3 (32):
- AKT1 (AKT serine/threonine kinase 1)
- ARVCF (ARVCF delta catenin family member)
- BUB1 (BUB1 mitotic checkpoint serine/threonine kinase)
- BUB1B (BUB1 mitotic checkpoint serine/threonine kinase B)
- COMT (catechol-O-methyltransferase)
- DHCR7 (7-dehydrocholesterol reductase)
- GPC4 (glypican 4)
- FOXF1 (forkhead box F1)
- GDF1 (growth differentiation factor 1)
- GPC3 (glypican 3)
- GLI3 (GLI family zinc finger 3)
- GP1BB (glycoprotein Ib platelet subunit beta)
- LBR (lamin B receptor)
- PTEN (phosphatase and tensin homolog)
- RREB1 (ras responsive element binding protein 1)
- TBX1 (T-box transcription factor 1)
- HIRA (histone cell cycle regulator)
- UFD1 (ubiquitin recognition factor in ER associated degradation 1)
- WNT3 (Wnt family member 3)
- BUB3 (BUB3 mitotic checkpoint protein)
- TRIP13 (thyroid hormone receptor interactor 13)
- SEC24C (SEC24 homolog C, COPII component)
- CEP57 (centrosomal protein 57)
- EMG1 (EMG1 N1-specific pseudouridine methyltransferase)
- PUF60 (poly(U) binding splicing factor 60)
- GRIP1 (glutamate receptor interacting protein 1)
- ALG9 (ALG9 alpha-1,2-mannosyltransferase)
- FRAS1 (Fraser extracellular matrix complex subunit 1)
- HYLS1 (HYLS1 centriolar and ciliogenesis associated)
- JMJD1C (jumonji domain containing 1C)
- RSPO2 (R-spondin 2)
- FREM2 (FRAS1 related extracellular matrix 2)

UMLS: C0685695
